# CTCF GM12865 HG19

Organism: Homo sapiens
Source: ChEA3, ENCODE ChIP-seq library
Content: genes bound by the factor in one ENCODE ChIP-seq experiment

Putative targets (1483):
AAAS, AANAT, AARS2, ABCA15P, ABCA17P, ABCA2, ABCC10, ABCD4, ABHD3, ABHD8, ABLIM3, ABR, ACAT1, ACCS, ACKR3, ACOT13, ACP2, ACTL8, ACTR3C, ADAM17, ADAM22, ADAP1, ADCK5, ADGRG3, ADPRS,
ADSS2, AFF1, AFMID, AGAP2, AGAP2-AS1, AGBL3, AGFG1, AGO1, AHCYL1, AKR1B1, ALAD, ALCAM, ALDH5A1, ALG10, ALG13, ALG5, ALKBH2, ALKBH4, ALKBH5, ALMS1, ALOXE3, AMDHD1, AMFR, AMN1, ANKH,
ANKRD18DP, ANKRD2, ANKRD20A11P, ANKRD20A5P, ANKRD30BL, ANKRD31, ANKRD46, ANKRD52, ANKRD6, ANKRD63, ANKS6, ANO6, ANP32B, ANXA2P2, ANXA7, AP2A2, AP4B1, AP4E1, APBA3, APBB1IP, APBB2, API5, APOL2, APOO, AQR,
ARF4, ARF6, ARHGAP21, ARHGAP22, ARIH2, ARL2, ARL2-SNX15, ARL4A, ARL8B, ARMC5, ARPC3, ARRB2, ARSA, ARSK, ARV1, ASB6, ASB8, ASF1A, ASNSD1, ATAD1, ATAD2B, ATG16L1, ATL1, ATL2, ATM,
ATMIN, ATN1, ATP5ME, ATP6V1D, ATP6V1G2, ATP8B3, ATXN3, ATXN7L1, AURKAIP1, AZI2, B3GALT4, B3GLCT, B4GALNT1, B4GALT3, BACE2, BAG1, BAK1, BAMBI, BATF2, BBS5, BCAS4, BCL2L1, BCL7C, BCRP2, BDH2,
BECN1, BEND3, BICRA, BIRC2, BLM, BNIP1, BOD1L1, BOLA3, BOLA3-DT, BOLL, BORCS5, BPGM, BRD7, BRWD1, BTBD17, BTBD18, C1QBP, C1QL4, C1R, C1RL, CAB39, CAB39L, CALB2, CAMK2D, CAMK4,
CAMLG, CAPN1, CAPN5, CAPZA2, CARM1, CASP10, CASP2, CASP7, CASTOR3P, CATSPERD, CATSPERG, CBLN2, CBR4, CC2D1B, CCBE1, CCDC142, CCDC144A, CCDC149, CCDC163, CCDC59, CCDC6, CCDC63, CCDC7, CCDC83, CCDC90B,
CCPG1, CCR1, CCZ1, CCZ1B, CD274, CD80, CD82, CD8A, CDC37L1, CDC42BPG, CDC42SE1, CDC73, CDCA8, CDK11A, CDK11B, CDK17, CDKN2A, CDKN2AIP, CDKN2B-AS1, CDKN3, CDS2, CEBPB, CEBPZ, CELF1, CEMIP,
CENPF, CEP104, CEP120, CEP135, CEP152, CEP192, CEP57L1, CERCAM, CES3, CETN4P, CFAP52, CFAP58, CGB1, CGRRF1, CHAC2, CHD1L, CHD9, CHMP4C, CHMP5, CHP1, CHRNA7, CHST7, CIAO3, CIB2, CILK1,
CISD3, CITED4, CLDN1, CLDN6, CLGN, CLOCK, CLTA, CLTB, CLU, CLUL1, CMTM4, CNIH1, CNNM3, CNNM4, CNPY2, COCH, COG2, COG6, COG8, COIL, COL6A4P1, COL8A2, COMMD2, COMMD8, COMTD1,
COPS4, COPS7B, COQ10A, COQ10B, CPEB3, CPNE2, CPNE4, CPSF1, CRACR2A, CRBN, CREB3L4, CREG2, CREM, CRIP3, CRLF3, CRYBB2P1, CSDE1, CSK, CSPP1, CSTF3, CT45A1, CT45A6, CT62, CTPS1, CTR9,
CUL5, CXCL3, CYB561D1, CYP4V2, CYRIB, DAGLA, DCLRE1B, DCTN1, DDHD2, DDOST, DDX18, DDX20, DDX46, DDX47, DDX6, DECR1, DEF6, DEF8, DEFB123, DENND4B, DENR, DEPDC1B, DET1, DFFB, DGAT1,
DGKD, DHRS13, DHRS4L1, DHRS7, DHX34, DIP2B, DIRC3, DMAC2, DMAP1, DNAJC11, DNLZ, DNM1, DNMT3A, DOC2GP, DOCK6, DOCK8, DOP1A, DPH7, DPP8, DPP9, DPY19L1, DRAM1, DRC2, DTD1, DTWD2,
DUSP11, DUSP12, DUSP18, DUSP4, DYNC2H1, DYNLL1, EAF1, EARS2, ECD, ECE2, ECHDC2, ECI1, EDAR, EDN1, EEA1, EEF1AKMT2, EEF2K, EEIG2, EFHD1, EHD1, EHD2, EHD3, EI24, EID2, EID2B,
EIF1B, EIF1B-AS1, EIF2B4, EIF2D, EIF2S1, EIF3G, EIF4E2, EIF4EBP3, EIF5B, ELMOD2, ELOVL7, EMC9, EML3, ENDOG, ENOSF1, ENOX1, EP400, EPDR1, EPRS1, ERCC6, ERLIN2, ERMN, ERMP1, ERP29, ESCO1,
ESS2, ETS2, EXD1, EXD3, EXOG, EXOSC1, EXOSC6, EXT2, EXTL3, F2R, F5, FABP5, FADS1, FAF2, FAM133B, FAM149B1, FAM161B, FAM162A, FAM171A2, FAM171B, FAM199X, FAM201A, FAM225A, FAM225B, FAM32A,
FAM3C, FAM50B, FAM66B, FAM66C, FAM66D, FAM78B, FAM8A1, FANCI, FASN, FBXL8, FBXL9P, FBXO34, FBXO4, FBXO42, FBXO43, FBXO6, FBXW5, FCHO2, FCHSD2, FDX1, FGD6, FGF9, FGFBP2, FGFR4, FHIP2A,
FIBCD1, FIBP, FITM2, FLNB, FLRT3, FLT3LG, FNTB, FOXA3, FRA10AC1, FRG1, FRG1BP, FRMD4B, FRMD6-AS1, FRS3, FSD2, FTSJ3, FUCA1, FXN, FXR1, FXR2, FYN, GAA, GAB1, GABPB2, GALNT14,
GALNT4, GALT, GAMT, GAPVD1, GATA6, GATAD1, GATB, GCHFR, GCLM, GDE1, GDF15, GDPD1, GEM, GEMIN4, GFM1, GGACT, GGNBP1, GGT7, GHITM, GJC3, GKAP1, GLB1L3, GLIPR1L2, GLTP, GMFB,
GMPS, GNAS, GOSR1, GOT2, GPAT4, GPATCH2, GPCPD1, GPER1, GPR156, GPR160, GPR3, GPSM2, GRAMD1C, GRIK4, GRK2, GRPR, GSS, GSTA4, GSTP1, GTF2F1, GTF2I, GTPBP10, GTPBP4, GTSE1, GUCY2EP,
GUK1, GUSBP1, GUSBP4, GYG1, GYS1, H3C2, H4C4, H4C5, HACL1, HADHA, HADHB, HAUS6, HAUS7, HCG11, HDAC2, HDDC3, HEATR5A, HEBP2, HECTD1, HIBCH, HIC1, HIF1AN, HINT1, HINT3, HLCS,
HM13, HMSD, HNRNPUL1, HOMER3, HOOK2, HOXC10, HPD, HPDL, HS1BP3, HS3ST1, HSD17B6, HSD3B7, HSF2, HSPA2, HSPH1, HTR1E, HTR7, HYCC2, IARS1, IBA57, IER2, IFFO1, IFI27L2, IFI35, IFT38,
IFT46, IFT74, IGBP1, IKZF3, IL12A, IL6R, ILK, INKA2, INO80D, INPP5E, INPP5F, INSIG2, INSYN2B, INTS1, IPO9, IQGAP2, IRAG1-AS1, IRAK2, IRF9, ITGA10, ITGB3, ITM2C, IZUMO4, JADE1, JAK2,
KAT2B, KAT5, KAT6B, KCNH1, KCNJ11, KCNT1, KCTD12, KCTD18, KCTD19, KCTD6, KDELR1, KDM1A, KDM3B, KHDC1, KHK, KIAA1191, KIAA1328, KIF20B, KIF21A, KIF27, KIF9-AS1, KIFAP3, KIFBP, KIZ, KLHDC9,
KLHL27, KMT2E, KMT2E-AS1, KRTCAP2, KYNU, LENG1, LHFPL7, LIMK2, LIN7B, LINC00240, LINC00466, LINC00482, LINC00526, LIX1, LMBR1L, LMBRD1, LMO1, LMTK2, LOH12CR2, LPAR1, LPGAT1, LRIF1, LRP10, LRRC20, LRRC36,
LRRC4C, LRRC59, LRRC71, LRRC8C, LRRC8C-DT, LRRTM3, LRWD1, LSM11, LSM4, LUC7L2, LXN, LYPLAL1, MACC1, MAML2, MAP3K20, MAP3K5, MAP4K5, MAPK1, MAPK1IP1L, MAPK8IP3, MAPKBP1, MAPT, MARCHF3, MARCHF7, MARCHF8,
MARVELD2, MAST1, MAT2B, MB, MBD1, MCM3AP-AS1, MDC1, MDM2, MDP1, MEAF6, MECR, MED12L, MED17, MED23, MED4, MELTF, MELTF-AS1, MEST, MESTIT1, METAP1, METTL2A, METTL2B, METTL5, METTL6, MICAL1,
MICAL3, MIEN1, MIF4GD, MINDY2, MIPEP, MIR100HG, MIR1260B, MIR130A, MIR1322, MIR138-1, MIR148A, MIR150, MIR152, MIR155HG, MIR1915, MIR197, MIR22, MIR2277, MIR301B, MIR3188, MIR330, MIR3939, MIR449C, MIR760, MIS18BP1,
MKNK2, MLLT11, MMAA, MMP10, MNAT1, MND1, MOAP1, MOB1A, MOB1B, MOB3A, MOB3B, MORF4L2, MPPED2, MREG, MRM1, MRM3, MRPL17, MRPL23, MRPL34, MRPL38, MRPL39, MRPL55, MRPL58, MRPS2, MRPS30,
MRPS33, MS4A15, MSC, MT1DP, MTDH, MTERF1, MTG1, MTHFD1L, MTHFS, MTMR6, MTMR9, MUS81, MYH7B, MYO18A, MYO1D, MYO5B, MYSM1, MZT2A, MZT2B, N4BP2, NAA20, NAA80, NAAA, NABP2, NADK2,
NAE1, NAT10, NBN, NBPF10, NCBP2, NCEH1, NCKAP1, NCKAP1L, NCKIPSD, NCOA3, NCOA4, NCOR1, NDST3, NDUFA6, NDUFA7, NDUFAB1, NDUFAF4, NDUFB10, NDUFB11, NDUFB3, NDUFB7, NDUFV1, NECAP2, NEDD4, NEK5,
NEURL3, NEXMIF, NFKB2, NFKBIA, NFKBIL1, NFU1, NHLRC1, NID1, NIP7, NIPAL3, NIPSNAP2, NLE1, NLRX1, NMB, NMT2, NMU, NMUR1, NOB1, NOC3L, NOD1, NOL11, NOL7, NOL9, NOM1, NOMO1,
NOP10, NOXA1, NPPC, NPY1R, NR2C1, NR4A3, NRG2, NSG2, NSMCE1, NSMCE4A, NT5DC1, NTAN1, NTHL1, NTRK2, NUBP2, NUDT17, NUP43, NUS1, NXPH3, NXT1, OCIAD2, OCRL, ODAD1, ODAD3, OMA1,
OR2L13, OS9, OSBPL3, OSGEPL1, OTUD3, OTUD7B, OVCA2, OXR1, OXTR, P2RX4, P4HA1, P4HTM, PABPC4, PAH, PAIP2, PAK1, PAK6, PALM3, PARK7, PARL, PARM1, PARP1, PARP10, PARP14, PARP3,
PAX5, PAXBP1, PBLD, PCCB, PCDH15, PCDHB9, PCDHGA11, PCDHGA12, PCDHGA2, PCDHGB2, PCDHGB7, PCDHGC3, PCGF5, PCM1, PCNA, PCNX1, PCP4, PDCD11, PDCL3, PDE3B, PDE4A, PDGFD, PDRG1, PDS5A, PDS5B,
PDSS2, PDXK, PDZD9, PEG10, PEX1, PEX12, PFDN4, PGAM1, PHAX, PHLDB3, PHTF2, PIERCE2, PIGC, PIGH, PIGO, PIK3IP1, PIN1, PINK1, PIP5K1C, PIR, PKD2L2, PKN3, PKNOX2, PLCB3, PLEKHA8P1,
PLEKHF1, PLEKHJ1, PLPP3, PLPP6, PLXNB3, PMPCB, PNPLA4, POFUT1, POLDIP3, POLH, POLM, POLR1F, POLR2C, POLR2D, POLR2H, POLR2J, POLR2J3, POLR2J4, POLR3A, POLR3B, POLR3E, POP1, POU2F1, PPA2, PPARD,
PPIF, PPIH, PPM1F, PPM1N, PPME1, PPP1CA, PPP1R14A, PPP1R15A, PPP1R37, PPP1R7, PPP2CB, PPP6C, PPT1, PRAME, PRDM1, PRDM4, PRDX3, PRDX5, PREP, PRICKLE2, PRICKLE3, PRKAA1, PRKAB1, PRKAG1, PRKCQ,
PRPF18, PRPF40B, PRPF6, PRPSAP1, PRRC2C, PRSS21, PRSS30P, PRSS50, PSMA1, PSMB4, PSMB7, PSMC3IP, PSMD11, PSMD6, PSMD8, PTBP3, PTGS2, PTPN18, PTPN9, PTPRE, PTPRK, PTPRU, PXYLP1, PYGO2, QDPR,
R3HCC1, RAB11A, RAB12, RAB14, RAB1A, RAB21, RAB24, RAB2B, RAB3IP, RABAC1, RABGGTA, RAD51D, RADIL, RALGAPA1, RAPGEF3, RARS1, RASGRP1, RBM10, RBM17, RBM19, RBM45, RBM47, RBM48, RBPJ, RCAN2,
RCC2, REEP5, RELT, REPS1, RERG, REXO2, RFC2, RFFL, RFK, RGMB, RGPD5, RGPD8, RGS9, RHCG, RHOC, RHOT1, RHOT2, RIDA, RIGI, RINT1, RMDN1, RND3, RNF123, RNF135, RNF141,
RNF144A, RNF146, RNF150, RNF214, RNF216, RNF216P1, RNF224, RNF39, RNF43, RNF7, RNLS, ROM1, ROR1, ROR2, RP9, RP9P, RPGR, RPIA, RPL10A, RPL10L, RPL11, RPL26, RPL26L1, RPL27A, RPL3,
RPL36, RPL36A, RPL36A-HNRNPH2, RPL38, RPL39L, RPL5, RPLP0, RPP14, RPP40, RPRM, RPS15, RPS20, RPS28, RPS3A, RPS4X, RRAGA, RRP1, RRP8, RRS1, RSAD1, RSBN1L, RSF1, RSL24D1, RTN3, RTN4R,
RUBCN, RUBCNL, RUFY2, RUFY4, RWDD3, S1PR4, SAAL1, SAE1, SARAF, SAT1, SCAF11, SCAF8, SCAP, SCARA5, SCARNA2, SCG2, SCN2A, SCN3A, SCO1, SCO2, SCRN2, SDC1, SDHAP3, SDHD, SEC14L1,
SEC22C, SEC62, SECISBP2, SECISBP2L, SELENOT, SELL, SELPLG, SEMA3G, SEPTIN2, SEPTIN7P2, SETD1A, SF3A3, SFI1, SFRP4, SGCE, SGPL1, SGTA, SH3BGRL3, SH3GL1, SH3GLB1, SH3RF1, SIDT1, SIRT4, SLAIN2, SLC14A2,
SLC16A9, SLC17A9, SLC19A2, SLC1A4, SLC25A22, SLC25A37, SLC25A38, SLC25A4, SLC25A44, SLC25A48, SLC25A5-AS1, SLC25A51, SLC26A6, SLC29A3, SLC30A5, SLC31A2, SLC33A2, SLC35B2, SLC35B4, SLC36A1, SLC37A4, SLC38A10, SLC39A1, SLC39A10, SLC46A3,
SLC48A1, SLC4A8, SLC60A2, SLC61A1, SLC7A6, SLC9A4, SLCO4C1, SMARCC2, SMARCD1, SMCP, SMPD2, SNAPC5, SNAR-G1, SNAR-H, SNHG11, SNHG20, SNHG7, SNORA17A, SNORD111B, SNORD1C, SNORD32A, SNRPD1, SNRPE, SNX10, SNX13,
SNX17, SNX18, SNX19, SNX2, SOCS2, SORL1, SPAST, SPATA20, SPATA2L, SPATS2, SPECC1, SPEF1, SPEF2, SPG11, SPOCD1, SPOCK1, SPRYD4, SPRYD7, SQOR, SRGAP3, SRP9, SRRM3, SRRT, SRSF10, SRSF3,
SRSF4, SRSF9, SRXN1, SSBP1, ST3GAL5, STAG1, STAG2, STAM2, STARD10, STARD7, STAU2, STEAP1, STEAP1B, STEAP2, STIP1, STK4, STOML1, STX11, STXBP3, STYK1, SUFU, SUGT1P3, SULF2, SUPT3H, SV2B,
SVIL, SVIP, SYCE3, SYN1, SYNE2, SYNM, SYS1, SYS1-DBNDD2, TAB1, TAF12, TAF1C, TAFA2, TALDO1, TAMM41, TBC1D14, TBC1D25, TBPL1, TBX1, TBX21, TBX6, TCHP, TCL1A, TCTN3, TDRD7, TESK2,
TEX22, TEX261, TGFA, TGM2, THAP2, THAP3, THAP8, THOC2, THOC5, THUMPD1, TIGD4, TIMCC, TIMM8B, TIPARP-AS1, TIPRL, TK1, TLCD1, TLE3, TLL2, TLR1, TLR10, TLR6, TM2D3, TM7SF3, TMBIM1,
TMBIM4, TMC7, TMCO1, TMCO6, TMED3, TMEM106C, TMEM116, TMEM134, TMEM179B, TMEM18, TMEM184A, TMEM205, TMEM208, TMEM219, TMEM221, TMEM272, TMEM44, TMEM51, TMEM65, TMOD4, TMSB10, TMX4, TNFRSF11A, TNFRSF14, TNFRSF21,
TNR, TOMM20L, TOMM22, TOMM6, TOMM7, TOR2A, TOX4, TP53BP1, TPD52L1, TPGS2, TPH2, TPR, TPST1, TPTE2P1, TRAF6, TRAM1, TRAPPC12, TRAPPC5, TRIB2, TRIB3, TRIM14, TRIM45, TRIM59, TRIM61, TRIM8,
TRIOBP, TRPC4AP, TSC2, TSFM, TSLIG3C, TSNAXIP1, TSPAN6, TSTD2, TTC13, TTC33, TTC5, TTLL1, TTLL4, TTPAL, TUBB2A, TUBBP5, TUBGCP5, TUFM, TWSG1, TXNRD1, TYSND1, U2AF1, UBA6, UBA6-DT, UBAC1,
UBAC2-AS1, UBE2D4, UBE2L6, UBE2O, UBE2Z, UBE3D, UBFD1, UBR2, UBXN2B, UBXN4, UCK2, UFSP2, ULK3, UQCC1, UQCRC1, URGCP, USH1G, USP15, USP2, USP4, USP42, USP51, USP53, UTP23, UTP25,
UTP6, VEZT, VIRMA, VPS13C, VPS13D, VPS18, VPS36, VPS37D, VPS4A, VPS8, VTI1A, WARS2, WBP2, WDR18, WDR41, WDR70, WFDC10A, WIF1, WIPF2, WNK1, WNT5A, WRAP73, WRNIP1, XPNPEP3, XPO5,
XTBD1, XYLB, YDJC, YKT6, YLPM1, YME1L1, YTHDC2, YTHDF2, YWHAG, ZBBX, ZBTB33, ZBTB45, ZC3H10, ZC3H12C, ZC3H12D, ZC3H13, ZC3H14, ZC3H7A, ZC3H7B, ZC4H2, ZCCHC4, ZDHHC1, ZDHHC5, ZDHHC6, ZFAND4,
ZFC3H1, ZFP64, ZFYVE9, ZNF114, ZNF134, ZNF140, ZNF180, ZNF205-AS1, ZNF212, ZNF219, ZNF221, ZNF25, ZNF256, ZNF266, ZNF268, ZNF280C, ZNF282, ZNF322, ZNF34, ZNF341, ZNF346, ZNF354A, ZNF384, ZNF398, ZNF425,
ZNF461, ZNF525, ZNF548, ZNF551, ZNF554, ZNF555, ZNF566, ZNF568, ZNF585A, ZNF589, ZNF593, ZNF594, ZNF607, ZNF611, ZNF620, ZNF638, ZNF674, ZNF691, ZNF701, ZNF746, ZNF761, ZNF765, ZNF767P, ZNF772, ZNF783,
ZNF786, ZNF814, ZNF843, ZNHIT2, ZNHIT6, ZRANB2, ZSCAN12, ZSCAN25
